Compounds and their targets, DGIdb
Organism: Homo sapiens

ZK-001: GP1BA (TTD)
TGX-6B4: GP1BA (TTD)
ANFIBATIDE: GP1BA (inhibitor; ChEMBL)
Revacept: GP6 (TTD)
PR-15: GP6 (TdgClinicalTrial)
GLENZOCIMAB: GP6 (inhibitor; ChEMBL)
Radiolabelled-huA33: GPA33 (TTD)
A33 131I: GPA33 (binder; ChEMBL)
HUA33: GPA33 (binder; ChEMBL, TTD)
KRN-330: GPA33 (binder; ChEMBL, TTD, TdgClinicalTrial)
23(S)-METHYL-CHENODEOXYCHOLIC ACID: GPBAR1 (DTC)
TAUROLITHOCHOLIC ACID-3-SULPHATE: GPBAR1 (DTC)
XL475: GPBAR1 (TTD)
SODIUM TAUROCHOLATE: GPBAR1 (TTD)
COMPOUND 77A [PMID: 37639383]: GPBAR1 (agonist; GuideToPharmacology)
COMPOUND 15 [PMID: 25411721]: GPBAR1 (agonist; GuideToPharmacology)
COMPOUND 11D [PMID: 34406006]: GPBAR1 (agonist; GuideToPharmacology)
XYT528B: GPBAR1 (agonist; GuideToPharmacology)
DEOXYCHOLIC ACID: GPBAR1 (agonist; GuideToPharmacology); FPR1 (inhibitor; GuideToPharmacology)
INT-767: GPBAR1 (agonist; GuideToPharmacology); NR1H4 (agonist; GuideToPharmacology)
Anti-GPC3 CAR T: GPC3 (TTD)
Retroviral vector-transduced autologous T cells to express anti-GPC3 CARs: GPC3 (TTD)
ANTI-GPC3-CAR AUTOLOGOUS T LYMPHOCYTES: GPC3 (TTD)
GPC3 targeting CAR-T cells: GPC3 (TTD)
TAI-GPC3-CART cells: GPC3 (TTD)
CAR-T cells targeting Glypican-3 (GPC3): GPC3 (TTD)
CAR-T cells targeting GPC3: GPC3 (TTD)
GPC-3298306: GPC3 (TTD)
GLYCAR T cells: GPC3 (TTD)
GPC3-CART cells: GPC3 (TTD)
ANTI-GLYPICAN 3/CD3 BISPECIFIC ANTIBODY ERY974: GPC3 (TTD)
CAR-GPC3 T cell: GPC3 (TTD)
GAP T cells: GPC3 (TTD)
CODRITUZUMAB: GPC3 (antibody, inhibitor; ChEMBL, GuideToPharmacology, TTD)
G-1: GPER1 (agonist; GuideToPharmacology)
G36: GPER1 (inhibitor; GuideToPharmacology)
G15: GPER1 (inhibitor; GuideToPharmacology)
MONOMETHYL-AURISTATIN E ADC CONJUGATE: GPNMB (TdgClinicalTrial)
GLEMBATUMUMAB: GPNMB (binder; ChEMBL)
SAR-260093: GPR119 (TTD)
